Organism: Homo sapiens
Source: TransmiR v3, ChIP-seq

Level 1: binding at a predicted promoter (4):
- hsa-mir-10396a
- hsa-mir-12136
- hsa-mir-3648-2
- hsa-mir-4485

Transcription factor: UBE3A (ubiquitin protein ligase E3A)
